Organism: Mus musculus
Source: miEAA, GO Annotations indirect mature

microRNAs (50):
mmu-miR-669c-5p mmu-miR-466m-3p mmu-miR-741-3p mmu-miR-5127 mmu-miR-466i-3p mmu-miR-1195 mmu-miR-324-3p mmu-miR-362-3p mmu-miR-712-5p mmu-miR-466f-5p mmu-miR-665-3p mmu-miR-9-5p mmu-miR-329-3p mmu-miR-19b-3p mmu-miR-7b-5p mmu-miR-24-3p mmu-miR-466f-3p mmu-miR-709 mmu-miR-542-3p mmu-miR-185-5p mmu-miR-495-3p mmu-miR-466o-3p mmu-miR-704 mmu-miR-466q mmu-miR-467f
mmu-miR-532-3p mmu-miR-5135 mmu-let-7b-5p mmu-miR-3065-5p mmu-miR-3100-3p mmu-miR-136-5p mmu-miR-129-5p mmu-miR-3074-2-3p mmu-miR-3473a mmu-miR-150-5p mmu-miR-669o-5p mmu-miR-3072-3p mmu-miR-377-3p mmu-miR-1192 mmu-miR-466h-3p mmu-miR-672-3p mmu-miR-546 mmu-miR-3089-5p mmu-miR-1943-5p mmu-miR-3078-5p mmu-miR-298-5p mmu-miR-183-5p mmu-miR-882 mmu-miR-669c-3p mmu-miR-342-3p

microRNA set: negative regulation of TORC1 signaling (GO:1904262)
